GO term: calcium-dependent cysteine-type endopeptidase inhibitor activity
Species: Macaca mulatta
Database: Gene Ontology annotations
Description: Binds to and stops, prevents or reduces the activity of a calcium-dependent cysteine-type endopeptidase, any enzyme that hydrolyzes peptide bonds in polypeptides by a mechanism in which the sulfhydryl group of a cysteine residue at the active center acts as a nucleophile in a calcium-dependent manner.
Identifier: GO:0010859
Parent terms: is a cysteine-type endopeptidase inhibitor activity
Aspect: molecular function
Evidence codes: IBA biological aspect of ancestor; IEA electronic annotation

Genes annotated directly (2):
- CAPN2 (calpain 2): enables, IEA
- CAST (calpastatin): enables, IBA
